# myofibroblast differentiation (GO:0036446)

Organism: Homo sapiens
Source: miEAA, GO Annotations mature

microRNAs (1):
hsa-miR-145-5p
